# Elk1 (ETS transcription factor ELK1)

Organism: Mus musculus
Source: DoRothEA
Confidence scale: A (highest, curated) to E (lowest, predicted from motifs or co-expression)

Confidence A, positive mode of regulation (31):
- Cited2 (Cbp/p300-interacting transactivator, with Glu/Asp-rich carboxy-terminal domain, 2)
- Fos (Fos proto-oncogene, AP-1 transcription factor subunit)
- Mdm4 (MDM4 regulator of p53)
- Pdgfb (platelet derived growth factor subunit B)
- F2 (coagulation factor II)
- Prkca (protein kinase C, alpha)
- Nr4a1 (nuclear receptor subfamily 4, group A, member 1)
- Vil1 (villin 1)
- Tlr9 (toll-like receptor 9)
- Tagln (transgelin)
- Fut4 (fucosyltransferase 4)
- Acta2 (actin alpha 2, smooth muscle, aorta)
- Erbb2 (erb-b2 receptor tyrosine kinase 2)
- Psen1 (presenilin 1)
- Fosl1 (fos-like antigen 1)
- Slu7 (SLU7 splicing factor homolog (S. cerevisiae))
- Egr1 (early growth response 1)
- Ddit4 (DNA-damage-inducible transcript 4)
- Mcl1 (myeloid cell leukemia sequence 1)
- Cdkn1b (cyclin dependent kinase inhibitor 1B)
- Tnf (tumor necrosis factor)
- Mmp13 (matrix metallopeptidase 13)
- Srf (serum response factor)
- Mylk (myosin, light polypeptide kinase)
- Ly96 (lymphocyte antigen 96)
- Sod1 (superoxide dismutase 1, soluble)
- Ptprz1 (protein tyrosine phosphatase receptor type Z, polypeptide 1)
- Ier2 (immediate early response 2)
- Tbp (TATA box binding protein)
- Junb (jun B proto-oncogene, AP-1 transcription factor subunit)
- Nr1h2 (nuclear receptor subfamily 1, group H, member 2)
